Organism: Homo sapiens
Source: GTRD 20.06
Method: at least one ChIP-seq meta-cluster of the factor in the promoter, -1000 to +100 bp from the transcription start site

Bound genes (11):
ANO8, CALM1, DANCR, ENSG00000279692, EXOSC6, GTPBP3, MIR4449, SNORA26, TOB2, YAP1, YAP1-DT

Factor: ZNF837 (zinc finger protein 837)
